Organism: Mus musculus
Source: miEAA, miRWalk Pathways mature

microRNAs (20):
mmu-miR-124-3p, mmu-miR-126a-3p, mmu-miR-133a-3p, mmu-miR-149-5p, mmu-miR-15a-5p, mmu-miR-19b-3p, mmu-miR-1a-3p, mmu-miR-223-3p, mmu-miR-24-3p, mmu-miR-26a-5p, mmu-miR-297a-5p, mmu-mir-29a, mmu-miR-301b-3p, mmu-miR-30e-5p, mmu-miR-324-3p, mmu-miR-340-5p, mmu-miR-425-5p, mmu-miR-541-5p, mmu-miR-7b-5p, mmu-miR-9-5p

microRNA set: P00009 Axon guidance mediated by netrin
